Phenotype: decreased dendritic cell number
Species: Mus musculus
Database: Mouse Genome Informatics, Mammalian Phenotype annotations of single-gene genotypes
Description: reduction in the number of a cells of hematopoietic origin, typically resident in particular tissues, specialized in the uptake, processing, and transport of antigens to lymph nodes for the purpose of stimulating an immune response via T cell activation
Identifier: MP:0008127
Synonyms: reduced dendritic cell number
Parent terms: is a abnormal dendritic cell number; is a decreased hematopoietic cell number
Child terms with annotated genes: decreased myeloid dendritic cell number (19); decreased plasmacytoid dendritic cell number (15); decreased CD11b-high dendritic cell number (9); decreased CD11b-low dendritic cell number (1); decreased CD103-positive CD11b-low dendritic cell number (2)

Genes whose perturbation gives this phenotype (48):
- 1700016L21Rik (RIKEN cDNA 1700016L21 gene): 1700016L21Rik<Tg(Itgax-HBEGF/EGFP)57Lan>/0 PMID:12196292; 1700016L21Rik<Tg(Itgax-HBEGF/EGFP)57Lan>/0 PMID:15644449; 1700016L21Rik<Tg(Itgax-HBEGF/EGFP)57Lan>/0 PMID:18591406; 2 more
- Aire (autoimmune regulator): Aire<tm1.1(cre)Ghr>/Aire<tm1.1(cre)Ghr> PMID:21300913
- Arhgef1 (Rho guanine nucleotide exchange factor 1): Arhgef1<tm1a(EUCOMM)Wtsi>/Arhgef1<tm1a(EUCOMM)Wtsi>
- Camp (cathelicidin antimicrobial peptide): Camp<tm1.1Jimw>/Camp<tm1.1Jimw> PMID:23603910
- Ccl2 (C-C motif chemokine ligand 2): Ccl2<tm1.1Tyos>/Ccl2<tm1.1Tyos> PMID:23603910
- Ccr7 (C-C motif chemokine receptor 7): Ccr7<tm1Rfor>/Ccr7<tm1Rfor> PMID:10520991
- Cd207 (CD207 antigen): Cd207<tm1(Hbegf/EGFP)Bjec>/Cd207<+> PMID:18591406
- Cd302 (CD302 antigen): Cd302<tm1.1Dnjh>/Cd302<tm1.1Dnjh> PMID:27316686
- Ciita (class II transactivator): Ciita<tm1.1Dim>/Ciita<tm1.1Dim> PMID:9885917
- Clec4d (C-type lectin domain family 4, member d): Clec4d<tm1.1Shoy>/Clec4d<tm1.1Shoy> PMID:23602766
- Clec4e (C-type lectin domain family 4, member e): Clec4e<tm1Tks>/Clec4e<tm1Tks> PMID:23602766
- Col10a1 (collagen, type X, alpha 1): Col10a1<tm1Ksec>/Col10a1<tm1Ksec> PMID:22692895
- F2rl1 (F2R like trypsin receptor 1): F2rl1<tm1Cgh>/F2rl1<tm1Cgh> PMID:12759239
- Fcer1g (Fc receptor, IgE, high affinity I, gamma polypeptide): Fcer1g<tm1Tks>/Fcer1g<tm1Tks> PMID:23602766
- Flt3 (FMS-like tyrosine kinase 3): Flt3<m1Btlr>/Flt3<m1Btlr> PMID:20457904
- Flt3l (FMS-like tyrosine kinase 3 ligand): Flt3l<tm1Imx>/Flt3l<tm1Imx> PMID:22615130
- Fpr2 (formyl peptide receptor 2): Fpr2<tm1.2Jimw>/Fpr2<tm1.2Jimw> PMID:20200280; Fpr2<tm1.2Jimw>/Fpr2<tm1.2Jimw> PMID:23603910
- Gmds (GDP-mannose 4, 6-dehydratase): Gmds<tm1a(KOMP)Wtsi>/Gmds<tm1a(KOMP)Wtsi>
- Ighm (immunoglobulin heavy constant mu): Ighm<tm1Cgn>/Ighm<tm1Cgn> PMID:11733579
- Il15 (interleukin 15): Il15<tm1Imx>/Il15<tm1Imx> PMID:15845528
- Il34 (interleukin 34): Il34<tm1b(EUCOMM)Wtsi>/Il34<tm1b(EUCOMM)Wtsi> PMID:22729249
- Irf4 (interferon regulatory factor 4): Irf4<tm1Mak>/Irf4<tm1Mak> PMID:15184678
- Itgax (integrin alpha X): Itgax<M1Btlr>/Itgax<M1Btlr>; Itgax<M1Btlr>/Itgax<+>
- Itgb2 (integrin beta 2): Itgb2<m3Btlr>/Itgb2<m3Btlr>
- Jak3 (Janus kinase 3): Jak3<m8Btlr>/Jak3<m8Btlr>
- Lmbr1l (limb region 1 like): Lmbr1l<m1Btlr>/Lmbr1l<m1Btlr> PMID:31073040
- Map3k14 (mitogen-activated protein kinase kinase kinase 14): Map3k14<aly>/Map3k14<aly> PMID:17060023
- Mgl2 (macrophage galactose N-acetyl-galactosamine specific lectin 2): Mgl2<tm1.1(HBEGF/EGFP)Aiwsk>/Mgl2<+> PMID:24076051
- Mir142hg (Mir142 host gene (non-protein coding)): Mir142hg<Gt(IST11580H2)Tigm>/Mir142hg<Gt(IST11580H2)Tigm> PMID:24352241
- Mmp9 (matrix metallopeptidase 9): Mmp9<tm1Tvu>/Mmp9<tm1Tvu> PMID:12847275
- Mycl (Mycl proto-oncogene, bHLH transcription factor): Mycl<tm1.1Kmm>/Mycl<tm1.1Kmm> PMID:24509714
- Nfkb2 (nuclear factor of kappa light polypeptide gene enhancer in B cells 2, p49/p100): Nfkb2<tm1Rsch>/Nfkb2<tm1Rsch> PMID:12055593
- Nlrp10 (NLR family, pyrin domain containing 10): Nlrp10<tm1Seis>/Nlrp10<tm1Seis> PMID:22538615
- Pclaf (PCNA clamp associated factor): Pclaf<tm1a(EUCOMM)Wtsi>/Pclaf<tm1a(EUCOMM)Wtsi>
- Prkce (protein kinase C, epsilon): Prkce<m1Btlr>/Prkce<m1Btlr>
- Relb (Relb proto-oncogene, NFKB subunit): Relb<tm1Brv>/Relb<tm1Brv> PMID:7834753; Relb<tm1Brv>/Relb<tm1Brv> PMID:14499111
- Spp1 (secreted phosphoprotein 1): Spp1<tm1Blh>/Spp1<tm1Blh> PMID:11696588
- Stat2 (signal transducer and activator of transcription 2): Stat2<p117>/Stat2<p117> PMID:19272190
- Tarm1 (T cell-interacting, activating receptor on myeloid cells 1): Tarm1<tm1Yiw>/Tarm1<tm1Yiw> PMID:33397982
- Tcf3 (transcription factor 3): Tcf3<tm2Cmu>/Tcf3<tm2Cmu> PMID:16365147
- Tlr8 (toll-like receptor 8): Tlr8<tm1Vlcg>/Tlr8<tm1Vlcg> PMID:20811154
- Traf6 (TNF receptor-associated factor 6): Traf6<tm1Ywc>/Traf6<tm1Ywc> PMID:14499111
- Trpm4 (transient receptor potential cation channel, subfamily M, member 4): Trpm4<tm1.1Knt>/Trpm4<tm1.1Knt> PMID:18758465
- Uaca (uveal autoantigen with coiled-coil domains and ankyrin repeats): Uaca<tm1Kiy>/Uaca<tm1Kiy> PMID:19637241
- Wdfy4 (WD repeat and FYVE domain containing 4): Wdfy4<em1Jkln>/Wdfy4<em1Jkln> PMID:35617964
- Xcl1 (chemokine (C motif) ligand 1): Xcl1<tm1.1Dnax>/Xcl1<tm1.1Dnax> PMID:21300913
- Xcr1 (chemokine (C motif) receptor 1): Xcr1<tm2(HBEGF/Venus)Ksho>/Xcr1<+> PMID:23670193
- Zbtb46 (zinc finger and BTB domain containing 46): Zbtb46<tm1(HBEGF)Mnz>/Zbtb46<+> PMID:22615130; Zbtb46<tm2.1Mnz>/Zbtb46<tm2.1Mnz> PMID:22851594

Further genes annotated to more specific terms (26):
Bach2, Batf3, Bcl11a, Ccr2, Csf1, Csf1r, Duoxa2, Gpr183, Hbs1l, Ikzf1, Il2rg, Itgam, Itgb6, Nfkb1, Nub1, Runx3, Siglech, Sppl2a, Stk4, Tgfb1, Tmem127, Tnfsf11, Trappc9, Tyk2, Vps13a,
Zdhhc2
